Organism: Danio rerio
Source: Gene Ontology annotations
Aspect: molecular function
Evidence codes: IEA electronic annotation

Genes annotated directly (1):
- tap2t (transporter associated with antigen processing, subunit type t, teleost specific): enables, IEA

GO term: TAP1 binding
Binding to the TAP1 subunit of TAP (transporter associated with antigen processing) protein.
Identifier: GO:0046978
Parent terms: is a TAP binding
